# ductus arteriosus closure

Organism: Homo sapiens
Source: Gene Ontology annotations
Aspect: biological process
Evidence codes: IEA electronic annotation; IMP mutant phenotype; ISS sequence or structural similarity

The morphogenesis process in which the ductus arteriosus changes to no longer permit blood flow after birth. The ductus arteriosus is the shunt between the aorta and the pulmonary artery which allows blood to bypass the fetus' lungs.

Genes annotated directly (4):
- STRA6 (signaling receptor and transporter of retinol STRA6): involved in, IMP PMID:19500772
- TFAP2B (transcription factor AP-2 beta): involved in, ISS; IEA
- HPGD (15-hydroxyprostaglandin dehydrogenase): involved in, ISS; IEA
- FOXF1 (forkhead box F1): involved in, IMP PMID:19500772

Identifier: GO:0097070
Parent terms: is a artery morphogenesis
